# PD181470

Organism: Homo sapiens
Source: Probes & Drugs

Targets (9):
- CA12 (carbonic anhydrase 12): biochemical pActivity 8.24
- CA9 (carbonic anhydrase 9): biochemical pActivity 8.02
- GABRA1 (gamma-aminobutyric acid type A receptor subunit alpha1): biochemical pActivity 6.52
- GABRA2 (gamma-aminobutyric acid type A receptor subunit alpha2): biochemical pActivity 6.52
- GABRA3 (gamma-aminobutyric acid type A receptor subunit alpha3): biochemical pActivity 6.52
- GABRA4 (gamma-aminobutyric acid type A receptor subunit alpha4): biochemical pActivity 6.52
- GABRB1 (gamma-aminobutyric acid type A receptor subunit beta1): biochemical pActivity 6.52
- GABRG2 (gamma-aminobutyric acid type A receptor subunit gamma2): biochemical pActivity 6.52
- PTGS2 (prostaglandin-endoperoxide synthase 2): biochemical pActivity 5.58
